Organism: Homo sapiens
Source: Enrichr library PheWeb 2019
Set type: genes mapped to variants associated with a trait
Resource: http://pheweb.sph.umich.edu/

Genes (39):
- FAAP20 (FA core complex associated protein 20)
- ZNF529 (zinc finger protein 529)
- DIRAS2 (DIRAS family GTPase 2)
- ZNF33B (zinc finger protein 33B)
- RGMB (repulsive guidance molecule BMP co-receptor b)
- ASB1 (ankyrin repeat and SOCS box containing 1)
- ZAP70 (zeta chain of T cell receptor associated protein kinase 70)
- PRKCZ (protein kinase C zeta)
- PARP11 (poly(ADP-ribose) polymerase family member 11)
- TCP10L3 (t-complex 10 like 3 (pseudogene))
- PLCH1 (phospholipase C eta 1)
- SYK (spleen associated tyrosine kinase)
- SHLD2 (shieldin complex subunit 2)
- TWIST2 (twist family bHLH transcription factor 2)
- VDAC1 (voltage dependent anion channel 1)
- WNT10B (Wnt family member 10B)
- GRIA2 (glutamate ionotropic receptor AMPA type subunit 2)
- NKX2-6 (NK2 homeobox 6)
- SLC9A8 (solute carrier family 9 member A8)
- ADGRL2 (adhesion G protein-coupled receptor L2)
- GLUD1 (glutamate dehydrogenase 1)
- PIAS1 (protein inhibitor of activated STAT 1)
- KCTD8 (potassium channel tetramerization domain containing 8)
- SLC7A11 (solute carrier family 7 member 11)
- DMBX1 (diencephalon/mesencephalon homeobox 1)
- HNF1B (HNF1 homeobox B)
- CHL1 (cell adhesion molecule L1 like)
- MKI67 (marker of proliferation Ki-67)
- KLF5 (KLF transcription factor 5)
- ST8SIA1 (ST8 alpha-N-acetyl-neuraminide alpha-2,8-sialyltransferase 1)
- FGFR1OP2 (FGFR1 oncogene partner 2)
- IGHV1OR15-9 (immunoglobulin heavy variable 1/OR15-9 (non-functional))
- MME (membrane metalloendopeptidase)
- NUTM2A (NUT family member 2A)
- FAR2 (fatty acyl-CoA reductase 2)
- RHEX (regulator of hemoglobinization and erythroid cell expansion)
- FOXN2 (forkhead box N2)
- TENM3 (teneurin transmembrane protein 3)
- SKOR1 (SKI family transcriptional corepressor 1)

Gene list: Endometriosis
